Bunodosoma granuliferum: curated Gene Ontology annotations
Source: UniProt-GOA
Evidence codes: ISS sequence or structural similarity

extracellular region (cellular component, GO:0005576)
- P29186 (Kappa-actitoxin-Bgr1a): located in, ISS

nematocyst (cellular component, GO:0042151)
- P29186: located in, ISS
